Urine Discoloration
Homo sapiens, DisGeNET, all sources

UMLS: C0522153
Class: Finding

Score 0.1 to 0.3 (10):
- ABCC2 (ATP binding cassette subfamily C member 2)
- DMD (dystrophin)
- GATA1 (GATA binding protein 1)
- HMBS (hydroxymethylbilane synthase)
- PPOX (protoporphyrinogen oxidase)
- TSC1 (TSC complex subunit 1)
- TSC2 (TSC complex subunit 2)
- UROS (uroporphyrinogen III synthase)
- VPS13A (vacuolar protein sorting 13 homolog A)
- SLC6A19 (solute carrier family 6 member 19)
